Organism: Homo sapiens
Source: Enrichr library ENCODE Histone Modifications 2015
Set type: genes marked by a histone modification in a cell type, from ChIP-seq
Resource: http://genome.ucsc.edu/ENCODE/downloads.html

Genes (2000):
AASDH, AASDHPPT, ABHD11, ABHD14B, ABHD6, ABL1, ABRAXAS1, ABT1, ACAD10, ACO1, ACOT8, ACOX1, ACOX3, ACP1, ACP2, ACRBP, ACTR6, ACTRT3, ACY1, ACY3, ADAM15, ADAMTS6, ADARB1, ADAT2, ADCY3,
ADK, ADRB2, AFG2A, AGO3, AGPAT1, AHCTF1, AHI1, AHI1-DT, AHSA1, AIDA, AIG1, AJUBA, AK9, AKAP5, AKAP7, ALDH2, ALDH3A2, ALDH5A1, ALDOC, ALG11, ALG14, ALG5, ALG8, ALKBH7, ALOX15P1,
AMIGO1, AMMECR1L, AMN1, AMOT, ANAPC1, ANAPC2, ANKDD1A, ANKEF1, ANKIB1, ANKRA2, ANKRD13B, ANKRD16, ANKRD24, ANKRD26, ANKRD31, ANKRD39, ANKRD49, ANKRD53, ANKS3, ANKS6, ANKZF1, ANO5, ANO8, ANXA2R, AOAH,
AP1AR, AP1M1, AP1S2, AP3M1, AP3S1, AP5B1, AP5M1, AP5S1, AP5Z1, APBB1, APH1B, APIP, APLF, APOLD1, APOM, APTX, ARB2BP, AREL1, ARF4, ARFGEF1, ARFIP2, ARHGAP11B, ARHGAP12, ARHGAP21, ARHGAP22,
ARHGAP23, ARHGAP24, ARHGAP27, ARHGAP5, ARHGEF11, ARHGEF28, ARHGEF37, ARID3A, ARID4B, ARL10, ARL2, ARL2-SNX15, ARL3, ARL4D, ARL6IP6, ARMC9, ARSD, ARSJ, ASF1B, ASPSCR1, ATF6, ATG10, ATG2B, ATG3, ATG9A,
ATM, ATOSA, ATP12A, ATP1B1, ATP23, ATRNL1, ATXN1, AUNIP, AURKA, AVEN, AVPI1, AXIN2, B3GALNT2, B3GNT9, B4GALT7, B9D1, B9D2, BABAM1, BACE1, BBS2, BBS4, BBS9, BCAS2, BCAS3, BCCIP,
BCKDK, BCL2L13, BCL7A, BCS1L, BIRC2, BLOC1S5, BLOC1S5-TXNDC5, BMS1P4, BORA, BORCS7, BORCS7-ASMT, BORCS8, BORCS8-MEF2B, BPGM, BPNT1, BRAP, BRD9, BRF1, BRF2, BRMS1L, BROX, BRPF3, BSDC1, BST1, BST2,
BTBD6, BTBD9, BTD, BTN3A1, BTN3A2, BZW2, C12orf42, C15orf62, C16orf46, C16orf86, C17orf107, C17orf58, C18ORF21, C19orf25, C19orf47, C1GALT1C1, C1orf122, C1orf174, C1orf220, C1orf54, C1R, C1RL, C2orf68, C2orf76, C3orf62,
C5orf22, C6orf52, C8orf33, C8orf82, CA11, CA2, CA5B, CABYR, CACFD1, CALCRL, CALR3, CAMKMT, CAMSAP1, CAND2, CANX, CAPG, CAPS2, CARD8-AS1, CARHSP1, CARMIL1, CARMIL3, CASP8AP2, CASP9, CASS4, CASTOR1,
CASTOR3P, CATSPERE, CBFA2T2, CBX8, CCDC122, CCDC124, CCDC13, CCDC136, CCDC137, CCDC15, CCDC169, CCDC169-SOHLH2, CCDC171, CCDC174, CCDC18, CCDC24, CCDC28A, CCDC34, CCDC57, CCDC62, CCDC82, CCDC83, CCDC9, CCNG1, CCNI2,
CCNJL, CCNL2, CCP110, CCR8, CCRL2, CCZ1, CD226, CD27, CD276, CD2BP2, CD37, CD72, CD99L2, CDC14A, CDC23, CDC37, CDCA5, CDH17, CDHR1, CDIN1, CDK11A, CDK11B, CDKL2, CDKL3, CDKN2B,
CDT1, CECR7, CEMIP2, CENATAC, CENPBD1P, CENPK, CENPO, CENPQ, CEP104, CEP162, CEP290, CEP41, CEP44, CEP57L1, CEP68, CEP70, CEP83, CEP89, CES2, CETN3, CFAP119, CFAP20DC, CFAP36, CFAP410, CFAP418,
CFAP68, CFAP69, CFAP77, CFAP97, CHCHD5, CHD8, CHERP, CHFR, CHLSN, CHMP1A, CHMP2B, CHMP4C, CHPF, CIAO2B, CIDEB, CINP, CIRSR, CLASP1, CLCN6, CLCN7, CLDN23, CLEC12A, CLEC2B, CLP1, CLYBL,
CMC1, CMKLR1, CMPK2, CMSS1, CMTM7, CNKSR2, CNNM2, CNOT3, CNOT7, CNP, CNPY4, COA1, COA7, COL4A3, COL4A4, COMMD10, COPB1, COPG1, COPS7B, COPZ1, COQ5, COQ8B, CORIN, COX10, COX4I1,
CPLANE2, CPNE2, CPQ, CPSF2, CPSF4, CPSF7, CRACR2B, CREBL2, CREG1, CRIP3, CRTC1, CRYBB2P1, CRYL1, CSAD, CSGALNACT2, CSRP2, CSTF1, CSTF2, CSTPP1, CTHRC1, CTNNBIP1, CTNS, CUL4A, CUTC, CWF19L1,
CXCR5, CYB561D2, CYB5D2, CYB5R1, CYP27A1, DACT1, DAGLB, DAP3, DBI, DCAF6, DCBLD2, DCTD, DDX23, DDX31, DDX42, DDX49, DDX5, DDX51, DDX54, DDX59, DDX60L, DEAF1, DEDD, DELE1, DENND1B,
DENND1C, DERL2, DFFB, DGAT2, DGAT2L6, DGCR6L, DGKE, DHCR7, DHDH, DHFR2, DHRS4, DHRS4L2, DHX29, DHX35, DHX38, DHX57, DHX58, DIAPH3, DIP2A, DIS3L2, DISP1, DIXDC1, DLX1, DMAC2L, DMAP1,
DNAAF11, DNAAF4-CCPG1, DNAH7, DNAJA3, DNAJB5, DNAJB9, DNAJC19, DNAJC27, DNAJC27-AS1, DNAJC28, DNAJC30, DNAL1, DNASE1L1, DNASE1L3, DNM3, DNMT3A, DNMT3B, DNTTIP2, DOCK6, DOK4, DOLK, DPH5, DPM1, DPP7, DPY19L1,
DPY19L4, DPY30, DRAP1, DRC2, DROSHA, DTX1, DTX3, DUS4L, DUSP1, DUSP15, DUSP18, DUSP23, DVL1, DYNC2H1, DYNLT2, DYNLT2B, DYNLT3, DZANK1, DZIP3, E2F6, EARS2, EBI3, ECD, ECH1, ECHDC2,
ECHS1, EDC3, EDEM2, EEF1AKMT2, EEF1DP3, EEIG1, EEIG2, EFCAB10, EFCAB12, EFNA1, EFNA3, EFNA5, EHD3, EHHADH, EHMT1, EID3, EIF2S1, EIF4E1B, EIF4G3, EIF5, ELAPOR2, ELMOD3, ELOB, ELP4, EMC2,
EMC4, EMC6, EMC8, EMD, EML5, ENTPD7, EOGT, EPC2, EPG5, EPHX1, EPSTI1, ERAL1, ERCC1, ERCC2, ERCC6, ERCC6L2-AS1, ERG28, ERICH6, ERMAP, ERMARD, ERN1, ERVK13-1, ESCO2, ESRRA, ETV5,
EVA1B, EXD3, EXO5, EXOC5, EXOSC1, EXOSC3, EXOSC7, EXOSC9, F2RL3, F5, FAF2, FAHD1, FAM114A1, FAM149B1, FAM161B, FAM167A, FAM168B, FAM185A, FAM216A, FAM234B, FAM24B, FAM24B-CUZD1, FAM50B, FAM86HP, FAM90A1,
FAM91A1, FANCB, FANCD2, FANCM, FBF1, FBXL19-AS1, FBXL6, FBXO3, FBXO32, FBXO41, FBXO43, FBXO45, FBXW9, FCF1, FCHO2, FCHSD1, FCSK, FDXR, FGF14-IT1, FGL2, FHIP1B, FHOD3, FIBCD1, FIG4, FIRRM,
FKBP9, FLCN, FLJ30679, FLJ34208, FLT3, FLYWCH2, FMO4, FMO5, FNDC11, FOXRED2, FPGT, FPGT-TNNI3K, FRA10AC1, FRAT1, FRG1BP, FRMD6-AS1, FRMPD1, FSAF1, FTO, FUT7, FUZ, FZD5, FZD9, GAA, GAB1,
GABARAPL2, GABPB2, GALK2, GAN, GANC, GARIN5A, GAS2L3, GATA3, GATC, GBP4, GCAT, GCN1, GFOD2, GGCX, GGT7, GHRL, GID4, GIN1, GLIPR1L1, GLMP, GLOD4, GMDS, GMPPB, GMPR2, GNA12,
GNB3, GNPAT, GNPDA1, GNS, GOLPH3L, GOLT1B, GOT1, GPATCH11, GPC2, GPR132, GPR176, GPR82, GPR84, GRIPAP1, GRWD1, GSEC, GSTCD, GSTM2, GSTM4, GTF2F1, GTF2H1, GTF2H5, GTF3C1, GTF3C2, GTF3C4,
GTF3C5, GTPBP10, GTSF1, GUSBP1, GUSBP5, GYS1, H1-0, H2BC17, H2BC21, H2BC26, HACD1, HACD3, HACL1, HAGH, HAPLN3, HARS1, HARS2, HBP1, HCG25, HCN3, HDAC1, HDAC4, HDAC5, HDHD2, HDLBP,
HEATR5B, HECTD2, HELQ, HELZ, HENMT1, HERC3, HERC5, HES1, HEXA, HEXA-AS1, HHEX, HIGD2B, HIVEP3, HLA-DQA1, HLCS, HMGN1, HMMR, HNRNPA1, HNRNPA1L2, HNRNPA1P10, HNRNPH2, HP1BP3, HPS5, HS1BP3, HSD17B11,
HSD17B14, HSD17B7P2, HSD52, HSF1, HSP90B1, HSPA4, HSPA6, HYI, HYKK, IBTK, ICA1L, ICAM2, ID1, IDH3B, IDH3G, IDUA, IFI6, IFT172, IFT22, IFT52, IFT56, IFT57, IFT70B, IFT88, IGHMBP2,
IGSF3, IK, IKBKB, IL11RA, IL12RB1, IL13RA1, IL17D, IL2RA, IL40, ILDR2, ILF2, INGX, INKA2, INO80, INTS12, INTS14, INTS15, INTS4, IQCK, ISM2, ISOC2, ISY1, ISY1-RAB43, ITGB1BP1, ITGB5,
ITGB7, IWS1, JDP2, JMJD4, JMJD6, JMJD7, JMJD7-PLA2G4B, JOSD1, KANK2, KATNB1, KATNIP, KBTBD3, KBTBD7, KCNA2, KCNK6, KCNMB4, KCNN1, KCTD10, KCTD13, KCTD14, KCTD2, KCTD21, KCTD5, KDELR3, KIAA0319,
KIAA0319L, KIAA1549, KIAA1586, KIF14, KIF1B, KIF24, KLC1, KLHDC8B, KLHL28, KLHL35, KNOP1, KRABD4, KRTCAP2, KYAT1, L2HGDH, LAGE3, LARP7, LAT, LCA5, LENG1, LILRB4, LIMS1, LIN52, LIN7C, LINC-PINT,
LINC00235, LINC00240, LINC00426, LINC00471, LINC00685, LINC00954, LINC01530, LINC02694, LIPT2, LMLN, LOC100127983, LOC100128822, LOC100130275, LOC100131067, LOC100131089, LOC100131289, LOC100131347, LOC100131434, LOC100131655, LOC100132077, LOC100132273, LOC100132352, LOC100132707, LOC100132774, LOC100133612,
LOC100271722, LOC100287042, LOC100288069, LOC100288428, LOC100288974, LOC100289511, LOC100505483, LOC100505648, LOC100505666, LOC100505687, LOC100505715, LOC100505738, LOC100505894, LOC100506068, LOC100506368, LOC100506874, LOC100507086, LOC100507156, LOC100507266, LOC100507462, LOC100507589, LOC100507632, LOC144486, LOC148189, LOC148413,
LOC149837, LOC150381, LOC150776, LOC152225, LOC202781, LOC219347, LOC254128, LOC257358, LOC257396, LOC283194, LOC283335, LOC283481, LOC284408, LOC284801, LOC285074, LOC285540, LOC389247, LOC389765, LOC391322, LOC399815, LOC400604, LOC401052, LOC401397, LOC401431, LOC439994,
LOC440434, LOC441242, LOC641518, LOC642852, LOC643733, LOC643770, LOC645513, LOC648987, LOC654342, LOC728190, LOC728323, LOC728613, LOC728723, LOC728730, LOC728739, LOC728752, LOC729234, LOC729852, LOC730091, LOC731275, LOC80054, LOC92249, LPXN, LRPPRC, LRRC14,
LRRC14B, LRRC42, LRRC46, LRRC73, LRRC75B, LRRC8A, LRRFIP2, LRRIQ3, LRRK2, LRWD1, LSM3, LTB4R, LTV1, LY86, LY9, LYAR, LYPD6, LYRM4, LYRM7, LYST, LZTR1, MACROD1, MAIP1, MAN2C1, MANEAL,
MANSC1, MAP3K11, MAP3K13, MAP3K7, MAP4K1, MAPK11, MAPK9, MARK1, MARK2P9, MAU2, MAVS, MBLAC2, MBOAT2, MCAT, MCCC2, MCIDAS, MCM2, MCM8, MCMDC2, MCOLN3, MDH2, MDN1, MEA1, MED1, MED13L,
MED6, MED7, METTL21A, METTL23, METTL25, METTL27, MGC16703, MICAL3, MICALL2, MIR1181, MIR1207, MIR1469, MIR148A, MIR210HG, MIR3175, MIR3202-2, MIR330, MIR3610, MIR3652, MIR3714, MIR3936HG, MIR4312, MIR4466, MIR4471, MIR4523,
MIR4665, MIR4754, MIR4777, MIR548C, MIR548Z, MIR762, MIR766, MIR9-2, MIR933, MIRLET7I, MIS18A, MITD1, MITF, MKNK1, MLLT10P1, MLLT3, MMACHC, MMS19, MMUT, MNS1, MNX1, MNX1-AS1, MOCOS, MOCS2, MOGS,
MON1B, MOXD1, MPST, MPZL3, MRE11, MRM3, MRNIP, MROH8, MRPL1, MRPL10, MRPL2, MRPL21, MRPL30, MRPL38, MRPL43, MRPL44, MRPL46, MRPL47, MRPL55, MRPL9, MRPS11, MRPS12, MRPS15, MRPS23, MRPS31,
MRRF, MSANTD3, MSH2, MSL3B, MT1F, MT1X, MTF1, MTFR1, MTFR2, MTHFD1, MTHFR, MTHFSD, MTIF2, MTMR10, MTOR, MTREX, MTRF1L, MTRFR, MTX3, MUTYH, MVB12A, MVD, MX1, MXD1, MYBL1,
MYO18A, MYO5C, MYO6, MYO9A, MYOF, MZT1, N4BP2, NAA80, NABP1, NADSYN1, NAGK, NAGPA, NANP, NAP1L2, NAPEPLD, NAPSA, NAT14, NAT9, NBEAL1, NBPF1, NBPF3, NCAPD2, NCAPG, NCAPH2, NCK1,
NCKAP1, NCOA7, NCOR1, NDOR1, NDUFA11, NDUFA2, NDUFA6, NDUFAF1, NDUFAF3, NDUFAF8, NDUFB5, NDUFS8, NDUFV3, NECTIN1, NEIL2, NEK1, NEK9, NEMP1, NET1, NFIA, NFS1, NHLRC4, NHSL3, NICOL1, NIPAL1,
NKD1, NKG7, NKRF, NLN, NMB, NME5, NMUR1, NNT, NOP53, NOTCH1, NPAT, NPC2, NPHP1, NR1H2, NR4A3, NSMCE2, NSUN2, NSUN7, NT5C1A, NUB1, NUCB2, NUDT16L1, NUDT16L2P, NUDT2, NUDT6,
NUDT8, NUFIP1, NUP107, NUP188, OAF, OASL, OCRL, ODAPH, ODF2L, OPLAH, ORC6, OSBPL3, OSGIN1, OSM, OSR2, OSTF1, OSTM1, OXLD1, P4HA2, P4HB, PABIR2, PACC1, PACSIN3, PAF1, PAH,
PAK1IP1, PAK4, PAK6-AS1, PAQR3, PAQR8, PARK7, PARP16, PCBP4, PCDHGA1, PCDHGB5, PCDHGC4, PCED1A, PCGF1, PCIF1, PCYOX1, PDAP1, PDCL3, PDE5A, PDGFRB, PDSS2, PDXDC2P, PECR, PELO, PEMT, PET100,
PEX11G, PEX12, PEX13, PEX3, PEX5L, PEX7, PFKFB4, PFN2, PGBD1, PGBD2, PGGHG, PGLS, PHETA1, PHF10, PHF5A, PHKA2, PHKG2, PHLDA1, PHTF2, PICALM, PIGA, PIGG, PIGP, PIGX, PIK3R2,
PIKFYVE, PILRB, PIN4, PISD, PITHD1, PKIG, PKN1, PLA2G12A, PLA2G15, PLAG1, PLBD1, PLCL1, PLCXD2, PLD2, PLD3, PLEKHM3, PLGRKT, PLIN2, PLK3, PLK4, PLOD1, PLOD3, PLS1, PMS1, PMS2,
PNPLA3, PODNL1, POFUT2, POLE4, POLR1C, POLR1H, POLR2B, POLR2I, POLR2J, POLR2J2, POLR2J3, POLR2K, POLR3F, POMGNT2, POMZP3, PON2, POP1, POP4, POP5, PORCN, PPIL6, PPME1, PPOX, PPP1R42, PPP2R3B,
PPP2R3C, PPP2R5B, PPP2R5D, PPP2R5E, PPP4R3B, PQBP1, PRDM1, PRDM10, PRDX5, PRDX6, PRELID2, PREPL, PRH1-PRR4, PRICKLE2, PRIM2, PRKACB, PRKAG2, PRKN, PRMT9, PROCR, PRORP, PRORSD1P, PRPSAP2, PRR29, PRR5-ARHGAP8,
PRR7, PRRG4, PRRT1, PRTFDC1, PSAP, PSMC5, PSMD13, PSME3, PSME3IP1, PSMG3, PSMG3-AS1, PSRC1, PTCD2, PTGS1, PTMS, PTOV1, PTPDC1, PTPN18, PTPN23, PTRHD1, PTTG1, PWP1, PWWP2B, PXDC1, PYCR1,
PYGL, QPCTL, QRSL1, QSOX1, R3HDM1, R3HDM4, RAB15, RAB1B, RAB20, RAB27A, RAB2B, RAB32, RAB40C, RAB4B, RAB4B-EGLN2, RABEPK, RABGEF1, RABL2A, RABL2B, RAD21, RAD51, RAD51AP2, RAD54B, RAD9A, RALGPS1,
RAMAC, RAP1GDS1, RAP2B, RAPGEF6, RASA4, RASL11B, RASSF6, RB1CC1, RBM34, RBM42, RBM4B, RBM7, RBM8A, RBMS2, RBMX2, RCBTB1, RCN1, RECQL4, REEP2, REEP3, RELB, RELL1, RETSAT, RFC2, RFK,
RFX7, RHBDD1, RHPN1-AS1, RIC8A, RIC8B, RIMKLB, RIMOC1, RINL, RMND5B, RNASEH1-DT, RNF123, RNF139, RNF20, RNF207, RNF25, RNF32, RNF32-DT, RNFT1, RNGTT, RNLS, RNU11, RNU6ATAC, ROCK1P1, ROMO1, ROPN1L,
RORB, RPA1, RPL15, RPL23AP7, RPL28, RPL39L, RPP25L, RPP40, RPPH1, RPS12, RPS25, RPS6KA5, RPS6KB1, RPUSD1, RPUSD4, RRN3, RRP15, RRP36, RSAD1, RSPH3, RTKN2, RTL6, RTL8C, RTN4IP1, RTTN,
RUFY1, RUNDC3B, RUSC1, RUSC1-AS1, RWDD1, RWDD2A, RWDD4, RYBP, S100A6, SACS, SAMD1, SAMM50, SANBR, SAP18, SAP30BP, SAR1B, SASS6, SBF2, SCAMP1, SCAMP4, SCAND3, SCARNA16, SCD5, SCFD1, SCMH1,
SCNM1, SCRN3, SCYL2, SDCBP2, SDE2, SDF2, SDHAP2, SDHAP3, SDR42E1, SEC16A, SEC22A, SEC22C, SEC31A, SELENOF, SEMA4B, SEMA6A, SEMA6C, SENP2, SENP7, SEPTIN7P2, SEPTIN7P9, SERAC1, SERGEF, SERHL2, SERINC4,
SERINC5, SERPINB9P1, SETD4, SETD6, SETDB2, SF3B6, SFR1, SFXN2, SGCB, SGMS1, SGTB, SH2B1, SH2D3A, SHARPIN, SHBG, SHISA3, SHISA5, SHQ1, SHROOM1, SIGMAR1, SIRAL1, SIRT4, SIRT5, SKIC8, SLA2,
SLBP, SLC12A8, SLC12A9, SLC16A13, SLC16A5, SLC17A5, SLC19A2, SLC22A15, SLC25A14, SLC25A15, SLC25A40, SLC25A53, SLC25A6, SLC26A2, SLC26A6, SLC29A2, SLC2A13, SLC30A1, SLC30A6, SLC33A2, SLC35A2, SLC35A3, SLC35D2, SLC35E1, SLC35E2B,
SLC35G2, SLC38A10, SLC38A12, SLC38A6, SLC41A1, SLC49A3, SLC4A11, SLC4A8, SLC52A2, SLC5A6, SLC60A2, SLC66A1, SLC66A3, SLC67A2, SLC68A1, SLC6A4, SLC75A1, SLC7A7, SLC9A9, SLFN12, SLFN12L, SLFN5, SLMAP, SMARCD1, SMARCE1,
SMIM15, SMIM20, SMIM26, SMPD1, SMPDL3B, SMUG1, SMURF1, SMURF2, SMYD4, SNAI1, SNAPC2, SNCB, SNORA16A, SNORA50C, SNORA6, SNORA69, SNORD27, SNORD54, SNORD58C, SNORD59B, SNORD93, SNRNP200, SNRNP40, SNRNP48, SNX14,
SNX21, SNX30, SNX32, SOCS7, SON, SORBS3, SOWAHB, SP140L, SPAG16, SPAG4, SPAG5, SPAG5-AS1, SPAG7, SPAST, SPATA2, SPATA33, SPATA7, SPATC1, SPATC1L, SPECC1, SPEN-AS1, SPG21, SPIN2B, SPIN3, SPNS1,
SPRING1, SPRY2, SPRY4, SPRYD3, SPSB3, SRD5A1, SRP14, SRP72, SRPRA, SSBP1, SSBP3, SSNA1, SSX2IP, ST3GAL1, ST3GAL4, ST8SIA5, STAP1, STARD10, STARD9, STK11IP, STK36, STRA13, STRADA, STRADB, STRIP2,
STRN, STT3A, STX18, STX3, STXBP1, STYK1, STYXL1, SUGT1P1, SUMO3, SUOX, SUPT3H, SUPT6H, SUPT7L, SURF1, SURF2, SUZ12, SYDE2, SYF2, SYNGR1, TAF10, TAF13, TAF1A, TAF2, TAF6L, TAF7,
TAF9B, TARBP2, TARS1, TAX1BP3, TBC1D24, TBC1D8, TBC1D9, TBCE, TCF25, TCP11L2, TDG, TDP1, TECPR2, TEFM, TEKT4P2, TEP1, TFB1M, TFIP11, TFPI2, THAP10, THAP2, THAP5, THAP7-AS1, THEM6, THOC1,
THOC5, THOC6, THOC7, THSD1P1, THYN1, TIGD7, TIMM10B, TIMM22, TIMM29, TIMM8B, TIMP1, TLCD2, TLK2, TLNRD1, TLR1, TM6SF1, TM7SF3, TM9SF2, TM9SF3, TMCO1, TMED1, TMED2, TMED5, TMEM116, TMEM117,
TMEM126A, TMEM126B, TMEM128, TMEM132A, TMEM147, TMEM14A, TMEM150A, TMEM167A, TMEM169, TMEM203, TMEM205, TMEM208, TMEM229B, TMEM230, TMEM25, TMEM250, TMEM253, TMEM256, TMEM256-PLSCR3, TMEM267, TMEM42, TMEM43, TMEM44, TMEM45A, TMEM53,
TMEM59, TMEM80, TMPPE, TMTC2, TMTC3, TMUB2, TMX2, TMX2-CTNND1, TNFAIP1, TNFRSF10D, TNFRSF11B, TNFSF12, TNFSF12-TNFSF13, TNIP3, TNRC6A, TNRC6B, TOB2P1, TOMM5, TOP6BL, TOX4, TP53BP1, TP53BP2, TPGS1, TPMT, TPR,
TRADD, TRAF2, TRAK2, TRAPPC11, TRAPPC13, TRAPPC2B, TRAPPC4, TRAPPC8, TRERF1, TRIAP1, TRIM4, TRIM44, TRIM45, TRIM9, TRIP13, TRIP4, TRMT44, TRMT6, TRMT61A, TROAP, TRPC1, TRPV3, TSC2, TSEN34, TSG101,
TSHZ1, TSPYL4, TSTD1, TSTD2, TTC21B, TTC27, TTC3, TTC38, TTC39C, TTC8, TTI2, TTLL3, TTLL5, TTLL9, TTYH2, TUBA1B, TUBB2A, TUBB4A, TUBB4B, TUBGCP4, TUFM, TUFT1, TULP3, TUT1, TVP23B,
TWF2, TWNK, TXN, TXNDC16, TYK2, TYW3, UACA, UBA6, UBA6-DT, UBE2D4, UBE2J1, UBL5, UBN2, UBXN2A, UBXN8, UGGT2, ULBP3, ULK1, ULK3, UMODL1, UPF3A, UPP1, UQCR10, UQCR11, UQCRC2,
URB1, URGCP, USE1, USO1, USP15, USP20, USP28, USP4, USP45, USP46, USP49, USP51, UST, UVSSA, VAMP4, VANGL2, VCAM1, VCAN, VDR, VEZT, VIRMA, VPS16, VPS26C, VPS33A, VPS37A,
VPS45, VPS50, VPS53, VPS54, VTI1A, VTRNA2-1, WASHC2A, WASHC2C, WASHC2EP, WASHC5, WBP2, WDFY4, WDR19, WDR26, WDR37, WDR45, WDR48, WDR54, WDR5B, WDR70, WDR73, WDR75, WDR81, WDR89, WDR90,
WDSUB1, WWC1, WWTR1-AS1, XK, XKR8, XPC, XRCC4, YARS1, YIPF1, YIPF3, YPEL1, YWHAH-AS1, YY1AP1, ZBED11, ZBED8L, ZBTB18, ZBTB20, ZBTB3, ZBTB44, ZBTB45, ZBTB49, ZC2HC1A, ZCCHC18, ZCCHC9, ZDHHC3,
ZDHHC9, ZFAND2A, ZFAND4, ZFAT, ZFC3H1, ZFHX3, ZFP2, ZFP30, ZFP37, ZFP69B, ZFP90, ZFPL1, ZFTRAF1, ZFYVE9, ZGRF1, ZIK1, ZKSCAN4, ZNF10, ZNF114, ZNF133, ZNF134, ZNF141, ZNF142, ZNF174, ZNF18,
ZNF22-AS1, ZNF223, ZNF23, ZNF234, ZNF250, ZNF260, ZNF263, ZNF271P, ZNF281, ZNF286B, ZNF302, ZNF333, ZNF343, ZNF346, ZNF347, ZNF382, ZNF397, ZNF420, ZNF426, ZNF432, ZNF436-AS1, ZNF438, ZNF440, ZNF444, ZNF451,
ZNF461, ZNF48, ZNF496, ZNF500, ZNF501, ZNF510, ZNF514, ZNF527, ZNF528, ZNF529, ZNF544, ZNF546, ZNF547, ZNF561, ZNF562, ZNF564, ZNF565, ZNF566, ZNF568, ZNF571, ZNF573, ZNF575, ZNF576, ZNF582, ZNF584,
ZNF605, ZNF613, ZNF614, ZNF615, ZNF620, ZNF628, ZNF629, ZNF658, ZNF660, ZNF664-FAM101A, ZNF664, ZNF684, ZNF70, ZNF700, ZNF717, ZNF726, ZNF74, ZNF740, ZNF75A, ZNF76, ZNF77, ZNF771, ZNF773, ZNF778, ZNF780B, ZNF782,
ZNF783, ZNF784, ZNF785, ZNF790, ZNF815P, ZNF837, ZNF845, ZNF846, ZNG1C, ZNG1E, ZNHIT1, ZNHIT3, ZP3, ZPBP, ZSCAN12, ZSCAN2, ZSCAN21, ZSCAN22, ZSCAN23, ZSCAN30, ZSCAN31, ZSCAN32, ZSCAN9, ZZZ3

Gene list: H3K9ac GM12878 hg19
